H3-H4 histone complex chaperone activity
Homo sapiens, Gene Ontology annotations

A histone chaperone that carries a H3-H4 histone complex.

Identifier: GO:0000510
Synonyms: H3-H4 histone carrier activity
Parent terms: is a histone chaperone activity
Child terms with annotated genes: ATP-dependent H3-H4 histone complex chaperone activity (1)
Aspect: molecular function
Evidence codes: IBA biological aspect of ancestor; NAS non-traceable author statement

Genes annotated directly (1):
- CHAF1A (chromatin assembly factor 1 subunit A): enables, IBA

Complexes and other annotated entities (4):
- ASF1A-NASP, histone H3-H4 co-chaperone complex: enables, NAS PMID:34819355
- ASF1B-NASP, histone H3-H4 co-chaperone complex: enables, NAS PMID:35489058
- Cytosolic ASF1A-IPO4 histone H3-H4 chaperone-importin complex: enables, NAS PMID:29408485
- Cytosolic ASF1B-IPO4 histone H3-H4 chaperone-importin complex: enables, NAS PMID:29408485

Further genes annotated to more specific terms (1):
- DAXX (death domain associated protein)
